Pleurotus ostreatus PC15: curated Gene Ontology annotations
Source: UniProt-GOA
Evidence codes: EXP inferred from experiment

extracellular region (cellular component, GO:0005576)
- vmh2 (Class I hydrophobin 2): located in, EXP PMID:12147487
- vmh1 (Class I hydrophobin 1): located in, EXP PMID:12147487
- vmh3 (Class I hydrophobin 3): located in, EXP PMID:35452811
